Organism: Xenopus laevis
Source: Gene Ontology annotations
Aspect: molecular function
Evidence codes: IEA electronic annotation

Genes annotated directly: enables, IEA (7):
- mtap.L (methylthioadenosine phosphorylase L homeolog)
- pnp.L (purine nucleoside phosphorylase L homeolog)
- pnp.S (purine nucleoside phosphorylase S homeolog)
- qprt.L (quinolinate phosphoribosyltransferase L homeolog)
- upp1.L (uridine phosphorylase 1 L homeolog)
- upp2.L (uridine phosphorylase 2 L homeolog)
- upp2.S (uridine phosphorylase 2 S homeolog)

Further genes annotated to more specific terms (50):
- aprt.L (adenine phosphoribosyltransferase L homeolog)
- aprtl.L (adenine phosphoribosyltransferase like L homeolog)
- art1.L (ADP-ribosyltransferase 1 gene 1 L homeolog)
- art1.S (ADP-ribosyltransferase 1 gene 1 S homeolog)
- art5.L (ADP-ribosyltransferase 5 L homeolog)
- art5.S (ADP-ribosyltransferase 5 S homeolog)
- dtx3l.S (deltex E3 ubiquitin ligase 3L S homeolog)
- gxylt1.L (glucoside xylosyltransferase 1 L homeolog)
- gxylt2.L (glucoside xylosyltransferase 2 L homeolog)
- gxylt2.S (glucoside xylosyltransferase 2 S homeolog)
- hprt1.L (hypoxanthine phosphoribosyltransferase 1 L homeolog)
- hprt1.S (hypoxanthine phosphoribosyltransferase 1 S homeolog)
- lacc1.L (laccase (multicopper oxidoreductase) domain containing 1 L homeolog)
- large1.L (LARGE xylosyl- and glucuronyltransferase 1 L homeolog)
- large2.L (LARGE xylosyl- and glucuronyltransferase 2 L homeolog)
- large2.S (LARGE xylosyl- and glucuronyltransferase 2 S homeolog)
- nampt.L (nicotinamide phosphoribosyltransferase L homeolog)
- nampt.S (nicotinamide phosphoribosyltransferase S homeolog)
- parp1.L (poly(ADP-ribose) polymerase 1 L homeolog)
- parp10.S (poly(ADP-ribose) polymerase family member 10 S homeolog)
- parp11.L (poly(ADP-ribose) polymerase family member 11 L homeolog)
- parp11.S (poly(ADP-ribose) polymerase family member 11 S homeolog)
- parp12.3.L (poly(ADP-ribose) polymerase family member 12 L homeolog)
- parp12.3.S (poly(ADP-ribose) polymerase family member 12 S homeolog)
- parp14l.L (poly (ADP-ribose) polymerase family, member 14 like gene 1 L homeolog)
- parp16.L (poly(ADP-ribose) polymerase family member 16 L homeolog)
- parp2.L (poly(ADP-ribose) polymerase 2 L homeolog)
- parp2.S (poly(ADP-ribose) polymerase 2 S homeolog)
- parp3.L (poly(ADP-ribose) polymerase family member 3 L homeolog)
- parp4.L (poly(ADP-ribose) polymerase family member 4, gene 1 L homeolog)
- parp8.S (poly(ADP-ribose) polymerase family member 8 S homeolog)
- parp9.L (poly(ADP-ribose) polymerase family member 9 L homeolog)
- poglut1.S (protein O-glucosyltransferase 1 S homeolog)
- ppat.L (phosphoribosyl pyrophosphate amidotransferase L homeolog)
- ppat.S (phosphoribosyl pyrophosphate amidotransferase S homeolog)
- prtfdc1.L (phosphoribosyl transferase domain containing 1 L homeolog)
- qng1.L (Q-nucleotide N-glycosylase 1 L homeolog)
- qtrt1.S (queuine tRNA-ribosyltransferase 1 S homeolog)
- qtrt2.L (queuine tRNA-ribosyltransferase accessory subunit 2 L homeolog)
- rxylt1.S (ribitol xylosyltransferase 1 S homeolog)
- tiparp.L (TCDD inducible poly(ADP-ribose) polymerase L homeolog)
- tiparp.S (TCDD inducible poly(ADP-ribose) polymerase S homeolog)
- tnks.S (tankyrase, TRF1-interacting ankyrin-related ADP-ribose polymerase S homeolog)
- tnks2.S (tankyrase, TRF1-interacting ankyrin-related ADP-ribose polymerase 2 S homeolog)
- umps.L (uridine monophosphate synthetase L homeolog)
- XB5799088.L (provisional ortholog of ADP-ribosyltransferase 5 L homeolog)
- xxylt1.S (xyloside xylosyltransferase 1 S homeolog)
- xylt1.L (xylosyltransferase I L homeolog)
- xylt1.S (xylosyltransferase I S homeolog)
- xylt2.L (xylosyltransferase II L homeolog)

GO term: pentosyltransferase activity
Catalysis of the transfer of a pentosyl group from one compound (donor) to another (acceptor).
Identifier: GO:0016763
Synonyms: transferase activity, transferring pentosyl groups
Parent terms: is a glycosyltransferase activity
Child terms with annotated genes: NAD+ poly-ADP-ribosyltransferase activity (19); amidophosphoribosyltransferase activity (2); nicotinate-nucleotide diphosphorylase (carboxylating) activity (1); orotate phosphoribosyltransferase activity (1); purine-nucleoside phosphorylase activity (4); tRNA-guanosine(34) queuine transglycosylase activity (3); pyrimidine-nucleoside phosphorylase activity (3); xylosyltransferase activity (12); nicotinamide phosphoribosyltransferase activity (2); purine phosphoribosyltransferase activity (5); NAD+-protein mono-ADP-ribosyltransferase activity (6)
